Organism: Drosophila melanogaster
Source: Gene Ontology annotations
Aspect: molecular function
Evidence codes: IDA direct assay

Genes annotated directly (1):
- kri (krishah): enables, IDA PMID:26271729

GO term: uracil phosphoribosyltransferase activity
Catalysis of the reaction: diphosphate + UMP = 5-phospho-alpha-D-ribose 1-diphosphate + uracil.
Identifier: GO:0004845
Parent terms: is a pentosyltransferase activity
